GO term: triplet codon-amino acid adaptor activity
Species: Sus scrofa
Database: Gene Ontology annotations
Description: The codon binding activity of a tRNA that positions an activated amino acid, mediating its insertion at the correct point in the sequence of a nascent polypeptide chain during protein synthesis.
Identifier: GO:0030533
Parent terms: is a mRNA binding; is a molecular adaptor activity
Aspect: molecular function
Evidence codes: IEA electronic annotation

Complexes and other annotated entities (243):
- lncRNA (ENSSSCG00005019125.1): enables, IEA
- lncRNA (ENSSSCG00005040245.1): enables, IEA
- lncRNA (ENSSSCG00035031743.1): enables, IEA
- lncRNA (ENSSSCG00060051436.1): enables, IEA
- lncRNA (ENSSSCG00030062143.1): enables, IEA
- lncRNA (ENSSSCG00055001375.1): enables, IEA
- lncRNA (ENSSSCG00000061726.1): enables, IEA
- lncRNA (ENSSSCG00040029845.1): enables, IEA
- lncRNA (ENSSSCG00050059522.1): enables, IEA
- lncRNA (ENSSSCG00015064789.1): enables, IEA
- lncRNA (ENSSSCG00000055673.1): enables, IEA
- lncRNA (ENSSSCG00015017734.1): enables, IEA
- lncRNA (ENSSSCG00030032216.1): enables, IEA
- lncRNA (ENSSSCG00035015887.1): enables, IEA
- lncRNA (ENSSSCG00045012067.1): enables, IEA
- lncRNA (ENSSSCG00030025757.1): enables, IEA
- lncRNA (ENSSSCG00000043129.2): enables, IEA
- lncRNA (ENSSSCG00060050054.1): enables, IEA
- lncRNA (ENSSSCG00025052409.1): enables, IEA
- tRNA-Pro: enables, IEA
- lncRNA (ENSSSCG00035065528.1): enables, IEA
- lncRNA (ENSSSCG00060029090.1): enables, IEA
- lncRNA (ENSSSCG00015016284.1): enables, IEA
- lncRNA (ENSSSCG00035077920.1): enables, IEA
- lncRNA (ENSSSCG00065067346.1): enables, IEA
- tRNA-Sup (TTA) (tRNA-Sup-TTA-1-1): enables, IEA
- tRNA-Tyr: enables, IEA
- tRNA-Ala: enables, IEA
- lncRNA (ENSSSCG00000061428.1): enables, IEA
- lncRNA (ENSSSCG00015023209.1): enables, IEA
- lncRNA (ENSSSCG00065051802.1): enables, IEA
- lncRNA (ENSSSCG00030042474.1): enables, IEA
- lncRNA (ENSSSCG00055030298.1): enables, IEA
- lncRNA (ENSSSCG00005012724.1): enables, IEA
- lncRNA (ENSSSCG00025001523.1): enables, IEA
- lncRNA (ENSSSCG00060070302.1): enables, IEA
- lncRNA (ENSSSCG00005008358.1): enables, IEA
- lncRNA (ENSSSCG00065044256.1): enables, IEA
- lncRNA (ENSSSCG00005023868.1): enables, IEA
- tRNA: enables, IEA
- tRNA (ENSSSCG00000018074.1, ENSSSCG00070030634.1): enables, IEA
- lncRNA (ENSSSCG00055024134.1): enables, IEA
- lncRNA (ENSSSCG00055025432.1): enables, IEA
- lncRNA (ENSSSCG00030073309.1): enables, IEA
- lncRNA (ENSSSCG00005023734.1): enables, IEA
- lncRNA (ENSSSCG00015014187.1): enables, IEA
- tRNA-Und (NNN) (tRNA-Und-NNN-1-1): enables, IEA
- lncRNA (ENSSSCG00045005701.1): enables, IEA
- lncRNA (ENSSSCG00050043898.1): enables, IEA
- lncRNA (ENSSSCG00005034806.1): enables, IEA
- lncRNA (ENSSSCG00015068428.1): enables, IEA
- lncRNA (ENSSSCG00000057639.1): enables, IEA
- lncRNA (ENSSSCG00035042465.1): enables, IEA
- tRNA-Asn: enables, IEA
- lncRNA (ENSSSCG00015054476.1): enables, IEA
- tRNA (ENSSSCG00000018060.1, ENSSSCG00070030620.1): enables, IEA
- lncRNA (ENSSSCG00005032797.1): enables, IEA
- tRNA-Ile: enables, IEA
- lncRNA (ENSSSCG00050016790.1): enables, IEA
- lncRNA (ENSSSCG00065023152.1): enables, IEA
- lncRNA (ENSSSCG00015043036.1): enables, IEA
- lncRNA (ENSSSCG00000052803.1): enables, IEA
- lncRNA (ENSSSCG00030031878.1): enables, IEA
- tRNA (ENSSSCG00000018083.1, ENSSSCG00070030643.1): enables, IEA
- lncRNA (ENSSSCG00000056957.1): enables, IEA
- lncRNA (ENSSSCG00005041284.1): enables, IEA
- lncRNA (ENSSSCG00025003134.1): enables, IEA
- lncRNA (ENSSSCG00050046346.1): enables, IEA
- lncRNA (ENSSSCG00055009258.1): enables, IEA
- lncRNA (ENSSSCG00060052614.1): enables, IEA
- tRNA (ENSSSCG00000018076.3, ENSSSCG00070030636.1): enables, IEA
- lncRNA (ENSSSCG00040057574.1): enables, IEA
- lncRNA (ENSSSCG00015029373.1): enables, IEA
- lncRNA (ENSSSCG00055020713.1): enables, IEA
- lncRNA (ENSSSCG00060010506.1): enables, IEA
- lncRNA (ENSSSCG00035011789.1): enables, IEA
- lncRNA (ENSSSCG00025001646.1): enables, IEA
- lncRNA (ENSSSCG00055022443.1): enables, IEA
- CP tRNAPhe, mitochondrial from Sus scrofa (PDB 6GB2, chain BB): enables, IEA
- lncRNA (ENSSSCG00045003954.1): enables, IEA
- lncRNA (ENSSSCG00035003884.1): enables, IEA
- lncRNA (ENSSSCG00050042847.1): enables, IEA
- lncRNA (ENSSSCG00040026889.1): enables, IEA
- lncRNA (ENSSSCG00005005571.1): enables, IEA
- lncRNA (ENSSSCG00055030618.1): enables, IEA
- lncRNA (ENSSSCG00025077490.1): enables, IEA
- lncRNA (ENSSSCG00035009803.1): enables, IEA
- tRNA-Leu: enables, IEA
- lncRNA (ENSSSCG00045024971.1): enables, IEA
- lncRNA (ENSSSCG00070002734.1): enables, IEA
- lncRNA (ENSSSCG00060064079.1): enables, IEA
- tRNA (ENSSSCG00000018073.1, ENSSSCG00070030633.1): enables, IEA
- tRNA-Glu: enables, IEA
- lncRNA (ENSSSCG00015005710.1): enables, IEA
- tRNA-Trp: enables, IEA
- lncRNA (ENSSSCG00000041085.2): enables, IEA
- lncRNA (ENSSSCG00060033831.1): enables, IEA
- lncRNA (ENSSSCG00070024851.1): enables, IEA
- lncRNA (ENSSSCG00050056791.1): enables, IEA
- lncRNA (ENSSSCG00015055263.1): enables, IEA
- lncRNA (ENSSSCG00005027641.1): enables, IEA
- lncRNA (ENSSSCG00005031222.1): enables, IEA
- lncRNA (ENSSSCG00005042099.1): enables, IEA
- lncRNA (ENSSSCG00000054833.1): enables, IEA
- lncRNA (ENSSSCG00065017537.1): enables, IEA
- lncRNA (ENSSSCG00005001834.1): enables, IEA
- tRNA (ENSSSCG00000018071.3, ENSSSCG00070030631.1): enables, IEA
- lncRNA (ENSSSCG00060023767.1): enables, IEA
- lncRNA (ENSSSCG00065044864.1): enables, IEA
- lncRNA (ENSSSCG00060065606.1): enables, IEA
- transfer RNA-Ala: enables, IEA
- lncRNA (ENSSSCG00065053313.1): enables, IEA
- lncRNA (ENSSSCG00000062097.1): enables, IEA
- lncRNA (ENSSSCG00005002575.1): enables, IEA
- lncRNA (ENSSSCG00000058271.1): enables, IEA
- lncRNA (ENSSSCG00060059129.1): enables, IEA
- lncRNA (ENSSSCG00050029833.1): enables, IEA
- lncRNA (ENSSSCG00000059481.1): enables, IEA
- lncRNA (ENSSSCG00035031703.1): enables, IEA
- lncRNA (ENSSSCG00065038422.1): enables, IEA
- tRNA-Met: enables, IEA
- lncRNA (ENSSSCG00065017058.1): enables, IEA
- lncRNA (ENSSSCG00070008891.1): enables, IEA
- lncRNA (ENSSSCG00035066619.1): enables, IEA
- lncRNA (ENSSSCG00055024163.1): enables, IEA
- lncRNA (ENSSSCG00065015642.1): enables, IEA
- lncRNA (ENSSSCG00015057185.1): enables, IEA
- lncRNA (ENSSSCG00040019616.1): enables, IEA
- lncRNA (ENSSSCG00015014111.1): enables, IEA
- lncRNA (ENSSSCG00030011360.1): enables, IEA
- lncRNA (ENSSSCG00045036956.1): enables, IEA
- lncRNA (ENSSSCG00005012737.1): enables, IEA
- lncRNA (ENSSSCG00045015149.1): enables, IEA
- lncRNA (ENSSSCG00030053229.1): enables, IEA
- lncRNA (ENSSSCG00070008682.1): enables, IEA
- lncRNA (ENSSSCG00050018259.1): enables, IEA
- lncRNA (ENSSSCG00015026769.1): enables, IEA
- lncRNA (ENSSSCG00045010540.1): enables, IEA
- lncRNA (ENSSSCG00000056954.1): enables, IEA
- lncRNA (ENSSSCG00050027513.1): enables, IEA
- tRNA-Arg: enables, IEA
- lncRNA (ENSSSCG00025054666.1): enables, IEA
- lncRNA (ENSSSCG00030064277.1): enables, IEA
- lncRNA (ENSSSCG00040007457.1): enables, IEA
- lncRNA (ENSSSCG00045025150.1): enables, IEA
- lncRNA (ENSSSCG00000049261.2): enables, IEA
- lncRNA (ENSSSCG00065056654.1): enables, IEA
- tRNA (ENSSSCG00000018067.1, ENSSSCG00070030627.1): enables, IEA
- tRNA-Try: enables, IEA
- lncRNA (ENSSSCG00000059276.1): enables, IEA
- lncRNA (ENSSSCG00015038217.1): enables, IEA
- lncRNA (ENSSSCG00015070143.1): enables, IEA
- lncRNA (ENSSSCG00065065591.1): enables, IEA
- lncRNA (ENSSSCG00005021729.1): enables, IEA
- lncRNA (ENSSSCG00015028246.1): enables, IEA
- lncRNA (ENSSSCG00000052076.1): enables, IEA
- lncRNA (ENSSSCG00055004015.1): enables, IEA
- lncRNA (ENSSSCG00005009075.1): enables, IEA
- lncRNA (ENSSSCG00045002970.1): enables, IEA
- lncRNA (ENSSSCG00055010834.1): enables, IEA
- lncRNA (ENSSSCG00065059755.1): enables, IEA
- lncRNA (ENSSSCG00030025916.1): enables, IEA
- lncRNA (ENSSSCG00055024170.1): enables, IEA
- lncRNA (ENSSSCG00055023721.1): enables, IEA
- lncRNA (ENSSSCG00000050499.2): enables, IEA
- tRNA-Cys: enables, IEA
- lncRNA (ENSSSCG00000059817.1): enables, IEA
- lncRNA (ENSSSCG00035046999.1, ENSSSCG00065062865.1): enables, IEA
- lncRNA (ENSSSCG00015046499.1): enables, IEA
- lncRNA (ENSSSCG00025011151.1): enables, IEA
- lncRNA (ENSSSCG00040007060.1): enables, IEA
- lncRNA (ENSSSCG00025073687.1): enables, IEA
- tRNA (ENSSSCG00000018072.1, ENSSSCG00070030632.1): enables, IEA
- lncRNA (ENSSSCG00055024146.1): enables, IEA
- lncRNA (ENSSSCG00025019537.1): enables, IEA
- lncRNA (ENSSSCG00000048604.2): enables, IEA
- lncRNA (ENSSSCG00000043167.1): enables, IEA
- lncRNA (ENSSSCG00055003581.1): enables, IEA
- lncRNA (ENSSSCG00055022927.1): enables, IEA
- lncRNA (ENSSSCG00040008020.1): enables, IEA
- lncRNA (ENSSSCG00000055862.1): enables, IEA
- lncRNA (ENSSSCG00025015215.1): enables, IEA
- lncRNA (ENSSSCG00040007661.1): enables, IEA
- lncRNA (ENSSSCG00045029580.1): enables, IEA
- lncRNA (ENSSSCG00060069976.1): enables, IEA
- lncRNA (ENSSSCG00060053926.1): enables, IEA
- lncRNA (ENSSSCG00025061297.1): enables, IEA
- lncRNA (ENSSSCG00015055832.1): enables, IEA
- lncRNA (ENSSSCG00035053094.1): enables, IEA
- tRNA (ENSSSCG00000018068.3, ENSSSCG00070030628.1): enables, IEA
- lncRNA (ENSSSCG00025067563.1): enables, IEA
- lncRNA (ENSSSCG00040042483.1): enables, IEA
- lncRNA (ENSSSCG00015070166.1): enables, IEA
- lncRNA (ENSSSCG00000053684.1): enables, IEA
- lncRNA (ENSSSCG00050045348.1): enables, IEA
- lncRNA (ENSSSCG00050071854.1): enables, IEA
- lncRNA (ENSSSCG00050067882.1): enables, IEA
- lncRNA (ENSSSCG00055016164.1): enables, IEA
- lncRNA (ENSSSCG00040048002.1): enables, IEA
- lncRNA (ENSSSCG00060049741.1): enables, IEA
- tRNA-Val: enables, IEA
- lncRNA (ENSSSCG00015004475.1): enables, IEA
- tRNA (ENSSSCG00000018066.1, ENSSSCG00070030626.1): enables, IEA
- tRNA-Ser: enables, IEA
- lncRNA (ENSSSCG00065035013.1): enables, IEA
- lncRNA (ENSSSCG00040031146.1): enables, IEA
- tRNA (ENSSSCG00000018064.1, ENSSSCG00070030624.1): enables, IEA
- tRNA-Gly: enables, IEA
- lncRNA (ENSSSCG00015016853.1): enables, IEA
- lncRNA (ENSSSCG00035007641.1): enables, IEA
- lncRNA (ENSSSCG00005024746.1): enables, IEA
- lncRNA (ENSSSCG00035003480.1): enables, IEA
- lncRNA (ENSSSCG00040034997.1): enables, IEA
- lncRNA (ENSSSCG00050045628.1): enables, IEA
- lncRNA (ENSSSCG00060066573.1): enables, IEA
- lncRNA (ENSSSCG00070024200.1): enables, IEA
- tRNA-Gln: enables, IEA
- lncRNA (ENSSSCG00060036601.1): enables, IEA
- lncRNA (ENSSSCG00035044704.1, ENSSSCG00055019803.1): enables, IEA
- lncRNA (ENSSSCG00000053326.1): enables, IEA
- lncRNA (ENSSSCG00030064761.1): enables, IEA
- lncRNA (ENSSSCG00055007742.1): enables, IEA
- lncRNA (ENSSSCG00055026123.1): enables, IEA
- lncRNA (ENSSSCG00005034812.1): enables, IEA
- tRNA-Phe: enables, IEA
- lncRNA (ENSSSCG00030047631.1): enables, IEA
- lncRNA (ENSSSCG00050046613.1): enables, IEA
- lncRNA (ENSSSCG00060025746.1): enables, IEA
- tRNA (ENSSSCG00000018088.1, ENSSSCG00070030648.1): enables, IEA
- lncRNA (ENSSSCG00015057207.1): enables, IEA
- lncRNA (ENSSSCG00025077645.1): enables, IEA
- lncRNA (ENSSSCG00025054563.1): enables, IEA
- lncRNA (ENSSSCG00055026027.1): enables, IEA
- lncRNA (ENSSSCG00065048519.1): enables, IEA
- lncRNA (ENSSSCG00005020539.1): enables, IEA
- tRNA-His: enables, IEA
- tRNA (ENSSSCG00000018093.3, ENSSSCG00070030653.1): enables, IEA
- lncRNA (ENSSSCG00025053686.1): enables, IEA
- lncRNA (ENSSSCG00025014237.1): enables, IEA
- lncRNA (ENSSSCG00065005543.1): enables, IEA
- lncRNA (ENSSSCG00025026279.1): enables, IEA
- lncRNA (ENSSSCG00005020537.1): enables, IEA
- lncRNA (ENSSSCG00055011039.1): enables, IEA
